# immunodeficiency 92

Organism: Drosophila melanogaster
Source: Alliance of Genome Resources disease annotations
Evidence codes: IEA electronic annotation

A primary immunodeficiency disease that is characterized by the onset of recurrent infections in infancy or early childhood and that has material basis in homozygous mutation in the REL gene on chromosome 2p16.

Associated genes (2):
- Dif (Dorsal-related immunity factor): implicated via orthology, IEA based on REL (Hsa)
- dl (dorsal): implicated via orthology, IEA based on REL (Hsa)

Identifier: DOID:0061062
Synonyms: IMD92
Parent terms: is a autosomal recessive disease; is a primary immunodeficiency disease
